Organism: Bos taurus
Source: Gene Ontology annotations
Aspect: molecular function
Evidence codes: IBA biological aspect of ancestor; IEA electronic annotation

Genes annotated directly (5):
- GEN1: enables, IEA
- RAD51C (RAD51 paralog C): contributes to, IBA; IEA | enables, IEA
- SLX1A (structure-specific endonuclease subunit SLX1A): enables, IBA; IEA
- MUS81 (MUS81 structure-specific endonuclease subunit): enables, IEA
- EME1 (essential meiotic structure-specific endonuclease 1): contributes to, IEA

GO term: crossover junction DNA endonuclease activity
Catalysis of the endonucleolytic cleavage at a junction such as a reciprocal single-stranded crossover between two homologous DNA duplexes (Holliday junction).
Identifier: GO:0008821
Synonyms: crossover junction endodeoxyribonuclease activity; crossover junction endoribonuclease activity; endodeoxyribonuclease RUS activity
Parent terms: is a DNA endonuclease activity, producing 3'-phosphomonoesters
